Organism: Drosophila melanogaster
Source: Alliance of Genome Resources curated wild-type expression

Genes expressed here (1):
- ppk (pickpocket): (adult stage, in situ reporter) PMID:19249272

Structure: adult sex peptide sensory neuron of lateral oviduct
Adult sex peptide sensory neuron with its cell body on the lateral oviduct (Hasemeyer et al., 2009; Yang et al., 2009). There is one of these cells per lateral oviduct (Hasemeyer et al., 2009; Yang et al., 2009). It is cholinergic (Yoshinari et al., 2020).
Identifier: FBbt:00049946
Parent terms: is a adult sex peptide sensory neuron
